DLX4 (distal-less homeobox 4)
Homo sapiens, ChEA3 tissue library, brain

Content: genes co-expressed with the factor in samples of this tissue

Co-expressed genes (300):
RP11-557F20.2 RP13-362E11.3 SLC2A3P4 IGKV1OR-2 RP11-561N12.5 KRT7 RP11-640M9.4 C18orf63 SFN KRT8P18 NKX2-8 C19orf33 LAMB3 PKP3 AREG KRT80 PKM ITPR3 GPRC5A MST1R RHOD CTAGE8 SACK1H OR14A16 MYO1C
TAGLN2 STXBP2 G6PD RFX6 RP11-1084J3.3 IRAK1 BHLHA15 SBNO2 RP11-443P15.2 GJB3 PERP MT1B MYEOV GTF2IP6 MTND2P5 RP13-1032I1.10 PPAN-P2RY11 FLII PLEKHG4 EPS8L2 PAGE1 C11orf86 GAL GJD3 PERM1
NQO1 SLC4A2 SLC7A5 HOXC11 ACTN4 PRAME XXBAC-BPG246D15.9 PRSS22 BNC1 KRT16P1 SHC1 SRXN1 PFN1 BCL9L TXNRD1 EVPL KRT19 KCNG3 TRNP1 PXN LSR S100A11 PIEZO1 CYCSP6 EIF5A
CST6 EHBP1L1 MCIDAS KRTAP2-3 OSMR RP11-224O19.5 RAVER1 TACSTD2 SLCO1B3 HOXC10 KCNN4 CTF2P CLDN7 TGM2 ALDOA GAGE2A MAGEA11 SEMA4B RP4-657M3.2 TICAM1 ANO9 ARHGEF5 S100A16 KDF1 ZBTB7B
TMEM238 SPINT2 MFSD6L CBLC ASPH PLP2 DSG2 ADGRG6 ADAM15 MTND1P3 SPINT1 HDGF P2RY2 RHOF CAPN1 SQOR SQSTM1 ST14 MYOF MAGEA6 NIBAN2 VARS1 RPS2P5 S100A10 RP11-118D22.3
CDKN2A LRRC59 PAGE5 NBEAL2 GIPC1 CLUH EFHD2 RPS6KA4 GAGE12F GAGE12G NFKB2 ADGRE5 CT45A10 CAVIN1 MISP TMEM54 RARG CLDN3 ITGA3 CGB7 EIF3B CERS2 OSGIN1 KRT16P2 GANAB
EPCAM PLEKHN1 SLC27A6 RP11-489C13.1 FOSL1 LAD1 CDA SDC1 ICAM1 CTC-360J11.4 GRB7 MLNR RPL7P11 HOXC13 XAGE1A IGHVII-44-2 BCAM AC005255.5 FLNB EIF4G1 FGFBP1 KRT18 GAGE12J CAPN2 HMGA1
P4HB NCLN EPHX1 ANXA3 IL24 TBX3 CTD-2562G15.2 SLC16A13 RBBP8NL SP3P LAMC2 GPAT3 ANKRD52 TUBB4B NPBWR1 GRN MSLN C1orf116 PTPRF LY6K RP11-382F24.1 FXYD5 ACTB TOR4A LMNB2
SMARCD2 SDC4 TUBA1C HCG4P7 PRKCSH CDC42BPG EEF1B2P7 RPS6KA1 ARHGEF34P MSLNL RP11-569G9.7 NPLOC4 LY6E CSF1 DMKN CTB-102L5.4 ADAM7 TJP3 SPATA20 KRT8 PYGL RUNX3 TRIM28 RP11-432M8.19 SMG5
PADI3 VGLL1 AC093162.5 ESRP1 ARHGDIA SCML2P1 CTSD GAGE13 CDCP1 SSH3 DENND1C F11R PIP5K1A RP11-1079J22.1 FURIN MAGEA1 CD151 S100A2 JAG2 CAPNS1 NOL6 TAP2 GABRP TEX36 AKR1C3
GAPDHP15 PSMD3 FXYD4 GAGE12C GAGE12D ABCC3 ARPC1B DSP SNRPEP3 ANXA11 TLN1 TAS2R19 PEDS1-UBE2V1 ACADVL FERMT1 FOXE1 KRT87P CDH3 ZYX ZPLD1 PGAM1 NACC1 INTS1 ARHGEF1 RNF19BPY
AKR1C7P TMCO4 PCNX3 DPP9 ETS1 TXNRD2 LASP1 PES1P1 SLC29A1 PVR TCIRG1 KRTAP9-8 QSOX1 DCAF8L1 PLAU MGAT4B WDR1 TJP2 GAPDH B3GNT3 TGFB1 SNX19P1 RPS3AP12 SLC6A6 ANXA1
